Organism: Homo sapiens
Source: Harmonizome dataset GO Biological Process Annotations 2025
Set type: biological process
Association: gene-biological process associations from curated gene annotations
Measurement: association by literature curation

Genes (196):
NAE1, MCL1, MAGED1, CTSB, PRKN, YEATS4, BNIP3, ALK, GLS2, USP17L10, LRP8, BCAR1, TP53, STAT1, STK26, ATM, DMAP1, BCL3, ALPK2, RTN4, ACTL6A, WFS1, TNFSF9, TOMM70, SLK,
USP17L18, BRMS1L, NAIP, VCP, NF2, KAT5, TGM2, TANK, AMIGO2, PDCD5, ANP32A, LGALS1, NTRK1, TM7SF3, HTATIP2, PAX8, ASAH1, MAP3K20, TRIM24, ZDHHC17, XPNPEP1, USP17L7, TNFRSF10B, APAF1, NUP62,
CXCL10, AKT1S1, USP17L15, XIAP, NME1, HAX1, SOX9, RBM25, LRRK2, USP17L1, TSC22D1, SLC39A7, DPP8, USP17L3, USP17L11, CASP6, KANK2, PAX2, DAPK3, PRDX2, ACTN2, PLSCR3, CIDEA, APEX1, ETS1,
MECOM, USP36, TNF, DAPK2, CLU, ING3, ANP32E, BEX2, RUVBL2, JAK2, CDK5, BCL2L11, REST, FBXO10, NME2, BIRC7, MRGBP, SGK1, MOAP1, IRF3, IKZF3, RPS3, CCNL2, BAX, RIPK1,
PEPD, USP17L2, TARDBP, BIRC3, PHLPP1, CITED1, RIPK3, ANP32B, MBTD1, FBXO11, CDK11B, BCL2L2, DPP9, TPT1, JAK3, SEPTIN4, PHB1, POU4F2, ACER3, VPS72, PSMC5, BIRC2, BMP4, RSL1D1, BRD8,
DYNAP, CRYAB, FLT3, USP17L13, TIGAR, PINK1, CDK11A, USP17L12, DDX42, BIK, HIP1, POU4F1, USP17L19, MORF4L1, EPC2, BECN1, USP17L8, BNIP3L, PLK5, MARK4, DAXX, PTPN6, UXT, NOP53, SIRT1,
HSP90AA1, USP17L22, MALT1, RNASE3, GAS1, RUVBL1, MEAF6, TRRAP, MORF4L2, CREB3L4, HS1BP3, HIP1R, CD3E, IFT57, EPC1, CALR, FASN, USP17L17, USP17L24, DAPK1, ACTN3, CIDEC, TOX3, USP17L20, ACTN1,
USP17L4, MADD, ZBTB7A, NTF3, RARG, USP17L21, EP400, AKT1, CCNL1, KHDRBS1, POTEF, USP17L5, USP42, TMEM109, CIDEB, ACTN4, AGXT, TNFRSF25, RTKN, ACER2, LCMT1

Gene list: regulation of programmed cell death
Any process that modulates the frequency, rate or extent of programmed cell death, cell death resulting from activation of endogenous cellular processes. (Gene Ontology, GO_0043067)
Link: http://amigo.geneontology.org/amigo/term/GO:0043067
